# decreased mitotic sister chromatid segregation

Organism: Schizosaccharomyces pombe
Source: PomBase single-locus phenotype annotations

A cellular process phenotype in which the occurrence of mitotic sister chromatid segregation is decreased.

Genes whose perturbation gives this phenotype (1):
- SPOM_SPAC9G1.08C (phospholipase): phi1delta (deletion, microscopy) PMID:40193710

Identifier: FYPO:0000415
Synonyms: decreased chromosome segregation during vegetative growth; decreased mitotic chromosome segregation; reduced mitotic sister chromatid segregation
Parent terms: is a abnormal mitotic sister chromatid segregation
